# Myog (myogenin)

Organism: Mus musculus
Source: ChIP-Atlas target genes
Method: ChIP-seq peaks within 1 kb of the transcription start site, averaged over public experiments; at most 1,000 genes are listed

Genes ranked by mean peak score (1000):
Chrna1, Slc9a9, Exosc9, Pla2r1, Abr, Slf2, Dmpk, Lrba, Adam19, Rimbp3, Arhgef2, Psat1, Tas1r1, Nol9, Eya2, Mef2a, Gar1, Ttll7, Chrng, Tmem120b, Cbx5, Rrp15, Gm17455, Hes6, Capn1,
Ccdc134, Trim72, Neil1, Krtap1-5, Klhl40, Erln, Zfp3, Atosb, Paxx, Macrod1, Ankrd1, Rhobtb1, Rasgrp3, Plpp7, Mymx, Pgs1, Klhl31, Bloc1s1, Camk2a, Map3k7cl, Chn2, Klk11, Mks1, Sgcb, Dnajc7,
Il21r, Btbd17, Arhgap24, Chrdl2, Trpm4, Hrc, Tmem109, Fdft1, Ppp3ca, Agtrap, Acta2, Ccn4, Celf2, Ppp4r2, Nexn, Rapsn, Frmpd1, Serinc2, Sema3d, Dclre1c, Arhgap39, Ccdc9b, P2rx5, Acta1, Nol3,
Bmp8a, Ncoa1, Vgll3, Kdm4c, Snx30, Smim13, Smim11, Disp2, Obsl1, Inha, Cd63, Nhlrc4, Cdc42ep3, Gatm, Nob1, Ube2d1, Tulp4, Ampd3, Mfng, Rbm20, Pld1, Tmcc3, Des, Trim54, Rnf11,
Exoc3l, Fgf21, Shisal1, Paxip1, Fpgs, Ado, Lrrc8b, Ppfia4, Gigyf2, Pla2g15, Tmem119, Chrnd, Cpq, Fut1, Calml4, Pvalb, Plekhb1, Urod, Hectd3, Slc37a2, Ston2, Ssx2ip, Ovol3, Dusp3, Med27,
Ccdc126, Pet117, Kat14, Arsj, Jam2, Htr2b, Acat1, Ift22, Pkd1, Ctif, Jsrp1, Angptl2, Pcx, 2310011J03Rik, Ehbp1l1, Prkar1a, Filip1, Patl1, Hspa4l, Hmgn2, Tpm2, Zfp367, Xbp1, Srebf2, Lmcd1,
Npepps, Plec, Esco1, Tpcn1, Drc10, Rhoj, Smim20, Zbtb18, Nsg2, Samd4, Arid5a, Srsf2, Mfsd11, Mylk3, Myl4, Naca, Zfp51, Fmo1, Tbl2, Gpr20, Slc25a32, Dcaf13, Cdk20, Mlycd, Psmd3,
Antxr2, Castor2, Nrcam, Tbc1d1, Acsl1, Krtap16-1, Pigz, Wwtr1, Piezo1, 2310022A10Rik, Unc45b, Ppard, Myo10, Fank1, Dhx32, Clcn3, Orai1, Prox2, Akap9, Stac3, Hspb2, Cryab, Plin4, Poli, Ttc7,
Pde7a, Ankrd24, Cpap, Ctf1, Cox8b, Padi6, Asb10, Tuba1b, Mustn1, Cep72, Cblb, Vwa2, Fam98a, Mtmr4, Oasl1, Mrgpre, Cystm1, Mylpf, Tpst2, Syne1, Fem1c, Edem2, Rb1, Stard13, Myom3,
Tnni2, Ndufaf3, Sync, Fgfr3, Rnf187, Fkbp3, Pkig, Tonsl, Dbndd1, Rsf1, Aamdc, Tmem191, Dmxl1, Osbpl5, Pgpep1l, Cabp1, Foxn2, Tph2, Gdpd1, Tnc, Nme1, AI467606, Rpe, Uchl5, Ro60,
Myl2, Deptor, Lrrfip1, Vcpip1, Nxn, Arfip1, Mafa, Mob3c, Clic4, Qpct, Mettl22, Morc4, Sugp2, Armc6, Synrg, Tmed4, Nup85, Xrcc1, Pinlyp, Myl12b, Ier5l, Esyt1, Gadd45b, Mamstr, Kiz,
Zbtb12, Tmem123, Ptpn21, Uso1, G3bp2, Ms4a10, Coro7, Akt2, Ablim1, Sult2b1, Cd82, Gsdmd, Mymk, Erbb3, Tpm4, Mypn, Repin1, Tcn2, Cast, Eef2k, Cacna1s, Ptpa, Crat, Qtman, C1galt1,
Ammecr1l, Srsf4, Krtap3-3, Krtap3-2, Hmgn1, Myof, Nhlrc2, Dclre1a, Azin1, Slc44a2, Adgre5, Asb8, Slc38a12, Nat9, Fer, Tmem131l, Snx8, Tor3a, Sh3glb1, Znhit6, St3gal1, Bmf, Myh3, Pdia5, Cspg4b,
Dgat1, Got2, Ypel5, Itprid2, Sorbs1, Grb2, Pdgfb, Prkn, Pacrg, Vps13d, Eef1ece2, Eef1akmt4, Alg3, Ankrd2, Cmpk1, Nupr1, Ints9, Hmbox1, Gpam, Gm9949, Adrb2, Hdac11, Apbb1, S100a16, Hsd11b2,
Akap13, Amigo1, Cacng1, A930018P22Rik, Rragd, Prr5, Hapstr1, Ypel3, Shisa4, Asic4, Tiam1, Lmod2, Arhgef37, Tm2d3, Klhl8, 1700013G24Rik, Naa60, Bst2, Yrdc, 1110065P20Rik, Tnnt1, Actr3, Large1, Tspan33, Arl4a,
Spata32, H6pd, Asb2, AW549877, Osbpl8, Wipf1, Chchd1, Phf14, Coxfa4, Ssbp2, Kbtbd12, Ascc2, Slc25a24, Mtus1, Gstp1, Ptpn23, Endod1, Stx8, Cfap52, Ddit4, Ube2g2, Rgs2, Wtap, Nceh1, Lipt2,
Ddr1, Spata6, B3galt4, Pcolce, Coro6, Sbk2, Capza1, Inka2, Ccdc141, Myom2, Sh3bgrl3, Mterf4, Prickle1, Lrig2, Jmjd1c, Dusp28, Golga7, Sema4d, G0s2, Apobec2, Zbtb2, Ubash3b, Wdtc1, Tnfrsf1a, Ube2d3,
Tgif1, Mpc2, Dcaf6, Rbpj, Ctdsp2, Slc24a3, Nfil3, Pde8a, Cpsf6, Slco1a6, Nr4a3, Trim16, Lmln, Usp12, Shisa2, Nrbp1, Ost4, Cav3, Tubd1, Rps6kb1, Pigm, Ak1, Pgm2l1, Zfp667, Tnnc2,
Zfp605, Ryr1, Slc20a1, Mro, Mtres1, Mdm2, Fam110a, Dnase1l3, Ptk2, Nupr2, Epor, Prag1, Prpf19, Snai2, Lrrc73, C2cd5, Pierce2, Ccpg1, Med9, A130010J15Rik, Pdlim3, Sgsm3, Trim2, Trim27, Hcfc2,
Srpk3, Tspyl4, Cuedc1, Rhbdl2, Mprip, Gpx7, Megf10, Kmt2c, Atp1a2, Clptm1l, Nabp1, St6galnac4, Ak3, Ltb4r2, Mri1, Tgfbrap1, Rtn2, Herc3, Surf6, Tnfrsf11b, Asah1, Rtca, Diaph2, Hmox1, Mrps16,
Alg6, Spg11, Birc5, Rora, 5031439G07Rik, Neu2, Glt8d2, Ttc13, Arv1, Jtb, Dnajc1, Dnajc14, Fn3k, Chrnb1, Trp53inp1, Slc35a5, Atg3, Snx3, Pxk, Fundc2, Ugp2, Arl5a, Macf1, Thap1, Rufy1,
Rtkn, Tmbim4, Dennd2b, Zscan25, Mef2c, Vps33a, Atp2b1, Zc3h7a, Camk2n2, Bcl2l11, Serpina6, Cdc42se2, Kif13b, Syne3, Lefty1, Hk1, Mindy1, Rbms3, Zfp740, Ubqln4, Lamtor2, Syngr1, Llph, F830045P16Rik, Sema6c,
Napb, P2rx4, Runx1, Pygm, Yme1l1, Mastl, Cyb5b, Rbm24, Dgat2, Adi1, Mical1, Sspn, Myoz2, Tusc1, Dstyk, Dbndd2, Agl, Mtnr1a, Dpysl2, Gm829, Steap3, Colgalt1, Tnnt2, Vars1, D17H6S56E-5,
Lrrc20, N4bp2, Atp10d, Pradc1, Nop14, Grk4, Cct7, Myadm, Ntaq1, Lrrc17, Igfbp2, Morc3, Hnrnpdl, Susd6, Gpr107, Afmid, Taldo1, Dst, Mon2, Ndufa8, Morn5, Ptp4a3, Caap1, Ehmt2, Uggt1,
Snrpa, BC024978, Rfx7, Trim39, Asb16, Trub1, Ahsa2, Vasp, Srl, Prmt6, Akr1b1, Pkia, Usp43, Skil, Cavin3, Nfyc, Fgf9, Asmt, Dnaaf11, Armcx1, Cgnl1, Hjv, Cyp1b1, Tmcc2, Dyrk2,
Myc, Ncbp2, Ncbp2as2, Dact3, Cpsf1, Il4ra, Sbno2, Mtg1, Edf1, Def6, Slc22a23, Atf7ip, Cmbl, Adamtsl2, Ascl5, Sema6d, Gspt1, Triap1, Gatc, Gnai1, Xndc1, Rnf121, Bcl7a, Gcnt4, Acsl4,
Lyrm4, Fars2, Tmem9, Ggnbp2, Nrm, Sytl2, Zfp948, Zfp398, Rorc, AI597479, Slc12a6, Gpd1l, Chrd, Plcl2, Nsd3, Synpo2l, Prss33, Nfkbil1, Atp6v1g2, Borcs6, Bet1, Tmem229b, Pdlim1, Otud1, Ocel1,
Tfeb, Ipo4, Stx7, Tef, Nbas, Spryd4, Rundc1, Ptges3l, Ccng2, Commd2, Arhgdig, Smim7, Bicd1, Gpr37l1, Vezf1, Triqk, Inf2, Cyp46a1, Chid1, Ttc9, Sertad4, Rfxap, Abcb6, Nudcd1, Fdps,
Eny2, Socs2, Tjap1, Rab6a, Slc2a4, Tmem87b, Cdk5, Pnrc2, Gamt, Pim3, Dnajb12, Rhof, Mob4, Ppp2r2b, Gramd1b, Tubb6, Exoc6, Ripor1, Ccno, Adora2b, Grin1, Sfi1, Cdh15, Niban2, Rassf7,
Mctp1, Tac4, Trerf1, Krtap2-22, Aknad1, Slc29a1, Slc12a2, Limk2, Tbc1d8, Pip4k2a, Ppp1r12b, Map3k1, Ccdc50, Zfp36l2, Rmdn2, Lmbr1l, Garin2, Gpr176, Casq2, Scamp2, Tuba4a, Wdr95, Mpp4, Zfp217, Herpud2,
Fasn, Lims1, Cep70, Smim5, Ckm, Trim37, Usp20, Plin2, Psmd4, Lama2, Kmt2b, Tlk1, Cd2ap, Xirp1, Tmppe, Rnf6, Yaf2, Sobp, Thsd7a, Sh3bp5, Hid1, Cacnb2, Fndc5, Phyhd1, Ppp1r18,
Chd8, Sh3bgr, Riok3, Kmt2e, Lmo2, Cimap1c, Osbpl9, Snx12, Zfp607b, Gss, Fbxo28, Polm, Cdip1, Abcg2, Clu, Midn, Dpp3, Gng4, Ilkap, Deaf1, Igf1r, Abhd1, Spg21, Snai3, Stxbp5,
Rap2b, Bcar3, Cdkl2, 6430548M08Rik, Pink1, Minpp1, Bcat2, Mars2, Trabd, Cnih3, Agbl3, Hmgb1, Zfand6, Dcaf5, Fblim1, Cbfa2t3, Ank1, Il6, Gata3, Hdac9, Rmc1, Ddah2, Sytl1, Pycard, Stub1,
Lima1, Bach2, Gm527, Pde1c, Lzts1, Tmem147, Dyrk1b, Trim23, Trappc13, Shld3, Clpsl2, Zc3h3, Nampt, Siah2, Arhgap17, Ubp1, Qrfp, 9330159F19Rik, Chkb, Usp28, Scrn1, Kctd9, Cdca2, Pdia3, Catsper2,
Eda2r, Abracl, Chchd3, Egln3, Arhgap18, Snx7, Tanc1, Pycr1, Slc38a9, Map1s, Smarca5, Zfp568, Acot7, Tmem182, Cyrib, Apbb2, Nudt16, Efcab8, Scg5, Prorp, Padi4, Kcnk10, Tmem175, Ostm1, Gak,
Arid3b, Habp4, Fitm1, Csdc2, Nptxr, Atp6v1h, Kif26b, Dok7, Bok, Irak1bp1, Wrnip1, Scn5a, Prpf40b, Prkag3, Eps8l2, Abcc9, Asb7, R3hdm1, Akna, Nbeal2, Ppat, Paics, Ache, Usp21, Setd1a,
Bcl7c, Ola1, Hgfac, Tgfbr2, Lgals6, Lgals4, Ing3, Clasp2, Oxsm, Ngly1, Mideas, Dusp13, Lsm2, Afap1l2, Exosc8, Alg5, Tmem200a, Polk, Cert1, Gaa, Zfp882, Vma21, Krtap4-2, Ramp1, Stx11,
Krtap2-20, Vwc2l, Hsp90ab1, Spns2, Napa, Trim7, Tle2, Palld, Fam171a2, Tnfsf15, Epcip, Zc3h12b, Zbed4, P3h4, Tigar, Insig1, Cecr2, Eif3e, Eif4ebp1, Cops6, Tlcd1, Gm14137, Pnkd, Soat1, Mettl26,
Atp9b, Snrpd2, Qpctl, Optn, Jph1, Klf10, Epb41l4a, Rxrg, Wsb2, Galk2, Aco1, Ptov1, Ip6k3, Art1, Htra1, Itm2b, Pbxip1, Abi1, Dffb, Cep104, Rad51ap1, Hsf2, Ferry3, Cenpi, Pura,
Macir, Slc7a1, Odc1, Tfg, Polr3g, Mblac2, Hsd17b13, Sart3, Iscu, Vbp1, Npepl1, Pakap, Ccdc25, Ywhab, Elmod2, Cmas, Rnpep, Supt5, Cirbp, Crip2, Carhsp1, Rpusd2, Gphr, Kcnk4, Adgrg3
